positive regulation of dermatome development
Sus scrofa, Gene Ontology annotations

Any process that increases the rate, frequency, or extent of the progression of the dermatome over time, from its initial formation to the mature structure. The dermatome is the portion of a somite that will form skin.

Identifier: GO:0061184
Parent terms: is a positive regulation of embryonic development; is a regulation of dermatome development
Regulates: positively regulates dermatome development
Aspect: biological process
Evidence codes: IEA electronic annotation

Genes annotated directly (2):
- WNT1 (Wnt family member 1): involved in, IEA
- WNT3A (Wnt family member 3A): involved in, IEA
